# pyridine-containing compound metabolic process

Organism: Homo sapiens
Source: Harmonizome dataset GO Biological Process Annotations 2015
Set type: biological process

The chemical reactions and pathways involving a pyridine-containing compound, i.e. any compound that contains pyridine or a formal derivative thereof. (Gene Ontology, GO_0072524)

Genes (61):
PDXK, LDHB, OGDH, GCK, FMO2, PTGS2, AFMID, PGD, GPD1L, TKT, NMNAT1, NMNAT3, PDXP, AOX1, MDH2, PNP, NOX1, KCNAB2, QPRT, GLYR1, FMO1, CYB5R4, ASPDH, NMNAT2, G6PD,
ME1, KMO, HTT, NAMPT, NUDT12, TALDO1, RPIA, NAXD, HAAO, IDH3B, KYNU, NADK, NAXE, TP53I3, NMRK1, H6PD, NMRK2, NADK2, NAPRT, PNPO, IDH1, ACMSD, PSAT1, PTGIS, ALDOB,
DCXR, PCK2, RPEL1, NADSYN1, PGLS, RPE, MTAP, TPI1, GPD1, HIBADH, MDH1

Link: http://amigo.geneontology.org/amigo/term/GO:0072524
